microRNA set: EEF1D
Species: Homo sapiens
Database: miEAA, NPInter precursor

microRNAs (4):
hsa-mir-107, hsa-mir-216b, hsa-mir-320a, hsa-mir-6838
